sclerosis of hand bone
Homo sapiens, Harmonizome dataset GWASdb SNP-Phenotype Associations

Osteosclerosis affecting one or more bones of the hand. (Human Phenotype Ontology, HP_0004054)

Link: http://jjwanglab.org/gwasdb/gwasdb2/gwasdb2/go_trait/HP:0004054
Set type: phenotype
Association: gene-phenotype associations by manual GWAS curation
Measurement: genetic association by data aggregation from genome-wide association and other genetic association studies

Genes (365):
HLA-DRA, IL23R, STAT4, TSBP1, LPP, ATG16L1, NOTCH4, TNXB, BLTP1, OTUD3, ATXN2, ITGAM, HLA-DPA1, ERBB3, BAG6, TAP2, MCCD1, CARINH, HLA-F-AS1, EHMT2, CLEC16A, HLA-DMB, C2, NAA25, CD58,
NKX2-3, ETS1, CTSH, HLA-DQA2, HLA-DQB2, HLA-DRB4, IL13, EVI5, TAGAP, ZGPAT, CFB, TRAF1, TNFRSF1A, TNFSF14, AHI1, TNPO3, LACC1, BTNL2, PUS10, TNIP1, HLA-DQA1, TNFAIP3, GSDMB, CEP43, MST1,
MMEL1, BACH2, GLIS3, ANKRD55, CD86, SIRPG, IL2RA, HLA-DMA, CCR6, CD69, IFIH1, PRKD2, CYP24A1, METTL1, CDSN, PSORS1C1, POU5F1, CTLA4, CBLB, STAT3, SP140, PTPN2, TNFSF15, TCF19, SLC30A7,
KIF1B, BANK1, RNF5, BRD2, NCOA5, SPRED2, PPT2, CDKAL1, ZMIZ1, STAT2, LOC100506459, ITLN1, JAZF1, INAVA, ATXN2L, AGAP2, HORMAD2, SBNO2, DHX16, ICOSLG, AGER, TIMMDC1, MALT1, CD247, CD6,
IGF2, PHRF1, DKKL1, MAPK1, ZNF767P, SKAP2, ICOS, RNASEL, HLA-DPB1, PXK, PLEK, PVT1, ARHGAP31, CD40, CLECL1, CD226, SPATA2, MPV17L2, MERTK, C6orf15, ADAD1, SLC15A2, UBASH3A, BATF, CIMAP1B,
IL7R, CTNNA3, MLANA, ZFP90, LOC100506047, SLC44A4, IL17REL, MACIR, FAM107A, HLA-F, RPS6KB1, KCNMA1, ZBTB46, MANBA, SOX5, PRRC2A, HSPA1L, WHR1, MGAT5, EPS15L1, SKIC2, HCG22, HACE1, PRKRA, SPEF2,
LOC100294145, NELFE, SAE1, AK5, SUMF1, MSH5, MPHOSPH9, MYNN, SNHG28, TMEM39A, CLSTN2, SYK, GRB10, ARHGEF10, GPC5, PVR, ZNF433, KIF21B, VAV2, TRIM31, KANK1, MUCL3, LINC01551, ASAP1, PDZRN4,
CSMD1, LEKR1, NDFIP1, DNAJB11, RAPGEF5, RPL5, RREB1, RELN, FCRL3, NRXN1, MOG, C1GALT1, ALPK2, TRIM2, EGFL6, CHST12, PLCL2, NLRP11, CARMIL1, SLC24A3, TIAM1, TOGARAM2, TLL1, PCSK5, YWHAG,
MET, AXDND1, OPCML, TG, KPNB1, IL12A, LOC100506023, NCKAP5, GPR75-ASB3, SAMD12, VTI1A, POPDC3, POU2F3, FHIT, DDX39B, IMMP2L, HSDL1, ETV6, CDH18, PCDH7, DYSF, DIPK1A, ELMO1, ERBB4, PHACTR2,
HS6ST3, TRIM10, HDAC9, SDCBP2, NXN, TBC1D4, CLDN14, RNF213, PARD3B, TNKS, SMAD3, EFNA5, APBB1IP, MCTP2, CNDP2, GRM7, DGKQ, DPPA2, PKIA, HEMK1, RBMS3, CCHCR1, MAML3, GATC, CYFIP1,
NKAIN2, ALDH1A2, EVA1A, HSD17B2, CD300A, ZNF423, NSD1, CASK, COL27A1, SLIT3, NPHS2, DENND1A, ERG, TGFBR3, LRRC4C, PSORS1C2, ANKRD26P3, GRIK1, NRG1, GALNT17, CTNND2, STX8, E2F5, MAGEB10, TNP2,
RBFOX1, TRAPPC9, ST6GALNAC3, LOC388210, CACNA2D1, CPVL, MUC22, PTCHD1-AS, CPE, KSR2, ARHGEF12, CADM2, MUC21, SYN3, ZBTB20, CRACD, CPNE4, AACS, RIN2, BABAM2, ARHGEF3, TRIM26, ASB3, APOM, DNAAF4,
A2ML1, PLXNA2, CNTN6, ROBO2, OSBP2, NCF4, IL6, EPHA6, SFSWAP, LOC158435, RPS6KA1, ARHGAP17, PPP3CA, ZFP69, IL7, RAB3B, HNRNPLL, RRP1B, ALK, ARMC9, GFI1, AGBL1, KDM4C, TSPAN16, IRAK2,
GRIK4, GIMAP1-GIMAP5, DSCAML1, NOL10, TENM4, CENPM, AGPAT1, CHODL, RSPO2, NPAS3, C1QB, SUSD3, DOCK2, SORBS2, CADPS2, FBXO32, USP8, HPGDS, DNM3, LRRK1, UNC5B, PTGER3, CTNNA2, ICAM3, PDZD2,
CDH11, TTYH2, IL12RB2, HAPLN1, COL25A1, PAK5, TAFA1, MXD1, HDGFL3, DIAPH1, CYB5B, LOC440600, KLRB1, DSCAM, STK39
